# decreased interleukin-2 secretion

Organism: Mus musculus (genes given as human orthologs)
Source: Harmonizome dataset MPO Gene-Phenotype Associations
Set type: phenotype
Association: gene-phenotype associations from phenotyping studies of knockout mice
Measurement: association by various assays depending on phenotype

reduction in the production or release of a soluble substance elaborated by antigen- or mitogen-stimulated T-cells which induces DNA synthesis in naive lymphocytes (Mammalian Phenotype Ontology, MP_0008688)

Genes (56):
AHNAK, AIRE, ARHGEF6, BCL2L1, BHLHE40, BHLHE41, BTLA, CACNB4, CADM1, CARD11, CARMIL2, CCL5, CCR2, CD1D, CD28, CD74, CORO1A, DBNL, FAS, FCER1G, FPR2, FYB1, FYN, GADD45B, HIVEP3,
HRH1, IL1B, IL2RG, ITK, LCP2, MALT1, MAP4K3, MGAT5, NEDD4, NFKB1, NFKBID, NME2, ORAI1, PIK3CG, POU2AF1, PPP3CA, PRKCQ, PRKD2, RAP1A, RASGRF2, SASH3, SH2D2A, SKAP1, TESPA1, TNFRSF1B,
TNFRSF9, TNFSF11, TNFSF14, TNFSF4, VAV1, ZAP70

Link: http://www.informatics.jax.org/searches/Phat.cgi?id=MP:0008688
